zinc ion import into endoplasmic reticulum
Schizosaccharomyces pombe, Gene Ontology annotations

The directed import of zinc(2+) from the cytosol, across the endoplasmic reticulum membrane, into the endoplasmic reticulum.

Identifier: GO:0140209
Synonyms: zinc ion import across endoplasmic reticulum; zinc ion import into ER; zinc(2+) import across endoplasmic reticulum; zinc(2+) import into endoplasmic reticulum
Parent terms: is a cytosol to endoplasmic reticulum transport; is a zinc ion import into organelle
Aspect: biological process
Evidence codes: IDA direct assay; IMP mutant phenotype

Genes annotated directly (1):
- zhf1 (ER zinc importer, CDF family, Zhf1): involved in, IMP PMID:11886869; IDA (part of detoxification of zinc ion) PMID:29529046
